# PHF20 (PHD finger protein 20)

Organism: Homo sapiens
Source: ChEA3 tissue library, hematopoietic
Content: genes co-expressed with the factor in samples of this tissue

Co-expressed genes (300):
RP11-23A22.1, LL22NC03-84E4.8, RP11-281O15.2, RP11-546B8.3, RP11-114F3.5, ZNF420, WDR19, CILK1, LHX3, RP11-125F14.2, RP11-366I13.3, AC020983.5, GAGE12B, SDAD1P1, POLA1, RP11-665C14.1, APEX2, AL023875.1, ALG10B, RP11-475I24.9, C1QL2, AKR1B1P8, LIPE, MRPS25, NAA35,
ZC3H12B, MRPS23, CPLX4, NUDT7, RPS3AP26, RPS3AP5, RPS3AP6, SULT2A1, ATP5PDP2, RP11-215A21.2, RPL13AP25, RPL23AP2, MYLKP1, BTF3P10, BMS1P2, SLC41A3, BMS1P3, AC010468.1, MC1R, RPL17P33, RP11-1118M6.2, EEF1A1P19, U82695.5, MRM2, RPL10AP6,
RPL7P1, MYH7B, RP11-113C12.8, XYLT2, MUM1, RPL36AP10, C2orf68, FAIM, RPL26P19, HAUS1, PRODH2, CTD-2192J16.15, RPL10P1, GAPDHP74, AF228730.13, RPL7AP30, RP11-572P18.1, AC006386.1, AC012005.1, RP11-92K2.2, RPL7P23, ANKRD45, RP11-157L10.1, RP11-402J6.3, EEF1A1P11,
RPL7P9, ZNF215, RP11-20O24.4, AC016712.2, IL15, ZNF669, RPS26P31, RPS3AP49, RPL23A, BMS1P1, MORN2, IGHMBP2, TCF23, HSD17B13, RP11-51O6.1, TPRKB, RP4-800G7.2, PPP1R12A, QRSL1P3, NME6, RP11-621K7.1, RPL21P119, RPL29P11, HNRNPA1P8, RPL7P6,
CRACR2A, HSP90AB3P, ESR2, TMEM52B, RP11-21G15.1, NPM1P34, TRAV22, HNRNPA1L3, MCMDC2, GPHRA, RPL13AP20, MAS1, RPL21P11, CSTF1, RPSAP12, RPL10AP2, RP11-175B9.3, ELMO2, PPP2R5D, KANK4, DNAJC24, AC004453.8, AC002075.4, DYRK4, RPL3P12,
RP11-386D6.3, NAA15, RPL13AP7, AC079250.1, MYL6P2, GGT6, RP11-697H10.1, RP11-112J1.1, RP13-585F24.1, RP11-366M4.1, EEF1A1P13, RP11-374M1.7, APOBEC3C, ZNRD2, STXBP3, GOLGA6L1, RP4-800G7.1, PON2, EEF1A1P6, XRRA1, RP11-552O4.2, RPL21, FCF1P7, ZNF181, SYTL4,
PCLO, LURAP1, HSD3BP2, RPL7P44, NMI, RPL21P33, RPL3P2, HNRNPA1P10, RP11-355O1.7, RP11-163E9.2, AC108448.2, RPL12P8, CRYZ, ASGR1, ICAM4, AADAT, RAP2B, RPL9P3, RP4-706A16.3, RPL7AP6, RP11-324J13.1, ATP5PO, TTC19, RBM6, SNRPF,
CTD-2270N23.1, RP13-258O15.1, EEF1A1P4, RP3-476K8.4, RP11-462L8.2, CFAP68, RP11-492M23.2, RPS7P1, TSTD1, RPL34P18, AL596220.1, RPL7AP66, B3GNT4, RPL23, VSNL1, THRAP3, RPL32P14, TMPRSS11B, RPL21P106, RPL21P39, AGTR1, EEF1A1P8, RP11-69L16.5, RPS2P46, RPL21P120,
RP11-16F15.2, SYT16, CTC-484M2.1, RPL7P47, AC007969.5, RP11-478H16.1, AGL, RP11-627K11.1, TCEANC, RP11-592N21.1, RPLP0P6, CASP2, ICA1, SPATA22, SLC17A7, RPSAP61, GCOM1, RP11-778D9.4, NDUFA1, RP11-353H3.1, RP11-267J23.1, CTD-2528L19.4, Z97634.3, EEF1A1P14, CAPZA1,
RP11-351O1.3, RPS3AP47, LCTL, ZNF7, RPSAP74, LRRC56, PPIAP15, RP11-781E19.1, RPS3AP25, TOX4, EEF1B2P6, CTC-543D15.1, ULK4P1, WDR31, LZIC, KTI12, CATSPER2P1, RP11-543P15.1, DHRS7B, MAPT, RP11-613M5.2, PPP1R26P1, RP5-1049N15.2, RPS26P3, SLC29A4,
MCHR2, RPS26P8, VPS33A, IQANK1, CFAP74, LGI1, HCG4P11, AC010733.5, MMD, RP11-349N19.2, RP11-632C17__A.1, PIP4K2A, TXNP6, CA13, TP53, AC005351.1, TBC1D13, YWHAQP5, RP11-734J24.1, RP11-407P2.1, LYRM2, PCDHGA8, GLYATL1P1, TFB1M, RPL5,
SWT1, RPL3P7, AB019441.29, RPL12P4, RP11-544A12.5, CIRSR, TMEM256, ADSS1, RP11-680E19.1, RP11-122G18.7, ZPBP2, EEF1A1P9, SPAG16, EEF1A1P22, PIPOX, ASIC1, RPL7P38, AIMP2, MTND4P30, TPT1P11, HNRNPA1P61, SPDL1, RP11-434D12.1, PPP1R42, RPL35P5
